Gene set: positive regulation of reproductive process (GO:2000243)
Species: Caenorhabditis elegans
Database: WormEnrichr library GO Biological Process 2018
Set type: genes annotated to a Gene Ontology biological process

Genes (50):
- atx-2 (Ataxin-2 homolog;Sm domain-containing protein)
- cdk-1 (Cyclin-dependent kinase 1)
- ced-3 (Cell death protein 3 subunit p17)
- ced-9 (Apoptosis regulator ced-9)
- cnnm-1 (Metal transporter cnnm-1)
- cnnm-2 (Metal transporter cnnm-2)
- cnnm-4 (Metal transporter cnnm-4)
- cnnm-5 (Metal transporter cnnm-5)
- csp-2 (Putative inactive caspase subunit p14)
- csp-3 (Non-catalytic caspase homolog csp-3)
- cup-4 (Acetylcholine receptor-like protein cup-4)
- dbt-1 (Lipoamide acyltransferase component of branched-chain alpha-keto acid dehydrogenase complex, mitochondrial)
- deb-1 (Vinculin)
- ebax-1 (SWIM-type domain-containing protein)
- egl-3 (Neuroendocrine convertase 2)
- egl-4 (cGMP-dependent protein kinase;cGMP-dependent protein kinase egl-4)
- eipr-1 (EARP-interacting protein 1)
- gex-2 (Cytoplasmic FMR1-interacting protein homolog)
- gex-3 (Membrane-associated protein gex-3)
- kcnl-2 (Calmodulin-binding domain-containing protein)
- laf-1 (ATP-dependent RNA helicase laf-1)
- lin-3 (EGF-like domain-containing protein;Protein lin-3)
- myo-3 (Myosin-3)
- nlp-7 (Neuropeptide-like protein 7)
- nsy-1 (Mitogen-activated protein kinase kinase kinase nsy-1;mitogen-activated protein kinase kinase kinase)
- oma-1 (CCCH-type zinc finger protein oma-1)
- oma-2 (CCCH-type zinc finger protein oma-2)
- pab-1 (Polyadenylate-binding protein)
- pat-3 (Integrin beta pat-3)
- pat-4 (Integrin-linked protein kinase homolog pat-4)
- pde-2 (putative 3',5'-cyclic phosphodiesterase pde-2)
- pzf-1 (Paired zinc finger protein 1)
- rund-1 (RUN domain-containing protein)
- sek-1 (Dual specificity mitogen-activated protein kinase kinase sek-1)
- sem-2 (Transcription factor sem-2)
- ser-5 (G-protein coupled receptors family 1 profile domain-containing protein)
- szy-20 (SUZ domain-containing protein;Suppressor of zyg-1 protein 20)
- toca-1 (Transducer of Cdc42-dependent actin assembly protein 1 homolog)
- toca-2 (Transducer of Cdc42-dependent actin assembly protein 2 homolog)
- tsp-12 (Tetraspanin-12)
- tsp-14 (Tetraspanin-14)
- unc-108 (Ras-related protein Rab-2)
- unc-112 (Protein unc-112)
- unc-15 (Paramyosin)
- unc-52 (Basement membrane proteoglycan;Basement membrane-specific heparan sulfate proteoglycan core protein;Ig-like domain-containing protein)
- uri-1 (Unconventional prefoldin RPB5 interactor)
- vbh-1 (RNA helicase)
- wsp-1 (CRIB domain-containing protein)
- wve-1 (WH2 domain-containing protein;Wiskott-Aldrich syndrome protein family member)
- zmp-2 (Matrix metalloproteinase-B)
